Organism: Saccharomyces cerevisiae
Source: YeastEnrichr library GO Biological Process 2018
Set type: genes annotated to a Gene Ontology biological process

Genes (9):
ASF1, HIR1, HIR2, HIR3, HPC2, NHP6A, POB3, RTT106, SPT16

Gene set: DNA replication-independent nucleosome organization (GO:0034724)
